positive regulation of calcium ion import across plasma membrane
Candidozyma auris, Gene Ontology annotations

Any process that activates or increases the frequency, rate or extent of calcium ion import across plasma membrane.

Identifier: GO:1905665
Synonyms: up regulation of calcium ion import across plasma membrane; up-regulation of calcium ion import across plasma membrane; upregulation of calcium ion import across plasma membrane
Parent terms: is a positive regulation of calcium ion import; is a positive regulation of calcium ion transmembrane transport; is a regulation of calcium ion import across plasma membrane
Regulates: positively regulates calcium ion import across plasma membrane
Aspect: biological process
Evidence codes: IEA electronic annotation

Genes annotated directly (1):
- MKC1 (mitogen-activated serine/threonine-protein kinase SLT2): acts upstream of or within, IEA
